hsa-miR-3919
Homo sapiens, Harmonizome dataset TargetScan Predicted Conserved microRNA Targets

Link: http://www.targetscan.org/cgi-bin/targetscan/vert_70/targetscan.cgi?mirg=hsa-miR-3919
Set type: microRNA
Association: target gene-microRNA associations predicted using conserved miRNA seed sequences
Measurement: association by computational motif search

Genes (579):
NDUFA9 DAAM1 CYP24A1 EHF PLD5 PFKFB1 DMXL2 NDST3 NUP62 DDX23 A2ML1 PLEK CNBP FRAT1 ZNF239 CCRL2 P2RX5 CFAP47 CASP7 CDS1 HSD17B12 TCEAL3 WWTR1 TCEAL5 MCM8
ATP5PB CSRNP2 GNAO1 METTL9 DIO1 FOXA3 ZNF473 CD96 NEGR1 ABCA9 ATP6V1B2 POF1B ERICH4 TC2N WASF2 TAOK3 TRAK1 SLC4A8 DYNC1LI1 NIPAL3 YTHDF2 ALG9 PLD1 CSNK1G2 KIAA0753
GABPB1 SLC15A5 BCL11B DHX36 SIRAL1 TCEAL6 GDNF NUDT12 VPREB3 ATP2B4 BCLAF3 GPBP1 CFAP97 C3orf80 MIMS1 YWHAG THY1 MYO1C CFAP44 MGAT3 RAB38 FOXM1 IFT70A ATP2B2 COG2
HOXC8 CAMK2D RAB8B PERP TNS3 GP5 PPP2CA HSPB8 CYP2C8 THSD7B TXLNG SLC71A2 HMGB3 TOM1L2 PRPS2 CELF1 SIKE1 TRIM9 TERF1 ARL15 CCDC43 SRSF10 TCF7L2 PHLPP1 EIF4E3
ZNF362 CREBBP MAPK14 TMEM123 PPP3R1 SLC24A2 BACH2 CHGA PLPPR5 AGTR2 SERTM1 LY75 BOLL KIF11 CTNS BUB3 NCKIPSD ETAA1 APOBEC2 CTSE RTN1 FAM131C WDCP TIPE3 PCDH19
NLGN1 ENTPD7 TTLL12 YAF2 C11orf58 OLFM3 PCYOX1 DCANP1 PCBP2 KRT34 RTN4IP1 TNFSF13B GOT2 CRBN ZNF280B ZNF280C VGF SYN2 RIC8B ANAPC16 STK10 ARHGAP42 AFF1 HPSE2 JPH4
NFIB SAMD4B GRAMD2A KAT6B CCNL2 C2orf15 MGAT4A PCBP1 CALU PPM1E PFKFB2 TMPO SRCIN1 HCN1 PPP2R2C PAPOLG FNBP1L GPT2 SYNCRIP TRAF7 BLOC1S2 SNX18 ARHGAP36 VPS13C PARG
PKIG XRCC5 LARP1 TMEM178A KAT7 FAM91A1 SAR1A STX16 ZNF697 SET GTPBP2 SDC1 ADGRB3 CCL4 NTNG1 CACNA2D2 DCTD A4GNT SP8 TANC2 VPS26B SF1 RPRD1A USP12 SPIN1
PTBP2 ZBTB41 BRPF3 PPP1R3F KIF24 KCNIP1 NRN1 GAREM1 PHF8 OSBPL10 CAPRIN1 CAMKK2 KALRN CNTLN NRIP3 TMPRSS11BNL JPH3 DBN1 SARAF PCDH11X SEMA3G LCLAT1 EIF5A2 PHC1 BCL7A
CLRN1 SPAG9 CLCN5 REEP5 ERBB4 IGSF3 ZNF592 TLCD4 FBXO22 NCAPG SLC9A6 TMEM267 CLDN2 VGLL4 BFAR BBS10 CCL4L2 CCL4L1 STYX CHRNB2 PEX2 RNF180 RPS6KA6 ISM1 ADGRL1
USP7 UQCRQ RSKR PSMA5 BTG1 DCUN1D3 CPSF3 SIGMAR1 C18orf32 FOXP2 HYCC2 SEPTIN9 JADE1 CHRDL1 TLK2 APTX KIAA1549L ZMAT4 ANKRD46 PTGER4 APAF1 PAAF1 GGCX FAM222A SFMBT1
RPL17-C18orf32 OARD1 REPIN1 LTN1 CHST15 RIMOC1 MAP3K2 ZFAND6 SLC16A6 MTUS1 KLHL29 REEP1 AP3S2 ARPIN-AP3S2 CREBZF CDC27 SHROOM2 ID4 NME6 GABBR2 MARK2 FMR1 JOSD1 TPD52L3 ALDH1A2
STX6 KLRD1 TMEM64 GNAZ RAD54L RAD21 ACTR1A LIN7A HLCS KBTBD6 ADGRG3 ADGRF5 TGFBR2 CTDSP1 RTL8C IL10 NFAT5 LMOD1 TIMP2 GRIN3A SCD DDX24 GPR85 ATG7 PPP2R5D
TMBIM6 CA12 ZNRF3 RUNDC3A SOCS7 AK4 TRPM8 SHISAL1 RUMY2 WWC3 PTPRU MAN1A2 MTTP KIF5A C1orf21 NTM CDH22 HMGB1 TCOF1 INHBC ISYNA1 ANKS1A SLC36A2 NHERF2 SHMT2
BMPR2 RGS7BP QKI SLC7A14 GALNT2 ARL3 CADM3 RDX TMEM87B BMPER TRIM52 SSR3 RBBP5 ETV1 LALBA CAP1 CALCOCO1 MAP2 SPTBN1 NRIP1 ARL5A HGS ZNF2 KDM6B GPR155
UBE2W TBC1D25 USP14 DNAJC16 APLN FCRL1 SYNGAP1 ADCY6 FBXL20 KLF3 CERS6 CNOT6 B3GNT1 KIF5C RNF8 G3BP2 MAP2K4 IRF2BP2 DIXDC1 YPEL2 MAP3K12 CAMTA2 SOAT2 MYO5B TIMM17A
CEP350 SC5D IL10RA FAM131B GK5 ZNF532 SEC22B MYO6 CDK6 ZDHHC3 TBC1D30 PAG1 FBXO33 RAB9B STING1 GCC1 FAT3 SOX11 CDK12 FRYL ARCN1 ADIPOQ LPGAT1 DIAPH1 SUPT16H
YEATS2 NEUROG2 RAB3B EDEM1 PCGF3 IRF6 RNF215 FCGRT CLCN4 SHC3 CD59 SLC35F1 IFFO2 CTDSPL FGFR1OP2 ARID3B ILDR2 MAP1A FOXD2 TCEA2 SLC22A15 ING5 ABLIM2 FAM234B NTRK3
DPYSL5 WSCD1 MAP1B PDK3 ZMAT3 MAP9 TMEM121B COL6A2 CDC50B TNRC6B RASAL2 NRP2 DYRK2 SUSD5 TNPO2 KDM5A ZHX3 RCHY1 SYNPO2 PPIL6 VGLL3 NHSL3 GOSR1 CTDSP2 USF3
ZNF304 TUB SRGAP3 FZD3 MED13L FOXP1 RAB37 ZDHHC8 ASIC1 HOXA7 SOCS4 RUBCN SYNGR2 WDTC1 ADAT2 SCRT2 ERC1 FBXO41 CISH UBXN7 STRBP KDM2A RPRD2 IKZF4 KIF3B
MMS22L TRIL CYLD EPHA7 ST7L RIMS4 TIA1 STK40 XPO4 INSR DOLPP1 SCRN1 ITPRIPL2 TSPAN14 SLC34A2 SYT11 MID1 RBBP4 APBA1 NEMP1 SRL PGAP1 C11orf87 CLEC5A ELAPOR2
SORL1 SNTB2 SOX13 PSD2 CDC42BPA ZNF286A ZNF286B ILRUN SLC35B4 AP1S1 TCF4 KCTD12 FOXN3 LMLN MLEC CTNND1 ZXDC TRIM25 GRIP2 LTBP2 HMGA2 ITGB8 KCMF1 TAOK1 MOB3B
SLC31A1 UBFD1 ONECUT2 AHCYL2 BBX AAK1 PTPRB SLC4A1 KY MYO5A RIMS3 NUFIP2 SLC24A4 SH3TC2 UCK2 ZNF106 SELENOI SLC25A36 SPRY3 LPP LUZP1 PHF21A CPLX2 HIC2 KIAA1549
UTP25 NAV1 TTBK1 NEXMIF
